GO term: maintenance of protein location in plasma membrane
Species: Bos taurus
Database: Gene Ontology annotations
Description: Any process in which a protein is maintained in a specific location in the plasma membrane, and is prevented from moving elsewhere.
Identifier: GO:0072660
Parent terms: is a maintenance of protein location in membrane; part of protein localization to plasma membrane
Aspect: biological process
Evidence codes: IEA electronic annotation

Genes annotated directly (2):
- ANK3 (ankyrin 3): involved in, IEA
- CCDC88A (coiled-coil domain containing 88A): involved in, IEA
